Organism: Homo sapiens
Source: Harmonizome dataset CCLE Cell Line Gene Mutation Profiles
Set type: cell line
Association: gene-cell line associations by mutation of gene in cell line
Measurement: gene mutation by hybrid capture sequencing

Genes (74):
ALPK2, MYLK, PDK4, ETV1, MAP2K6, PGGT1B, PAX3, NPR1, CACNB2, AURKC, ASPH, ADGRG4, DST, ADAMTS20, TP53, VRK3, GUCY2C, NFIA, GAS7, ILK, NR1H2, CREB3L2, CEP43, OR4E2, FN1,
NCAM1, ITPR2, CLTCL1, GLYAT, MAP3K14, MYO18B, RECQL4, PRKCA, LRP1B, PTEN, PDE4DIP, CDKL2, FOXP1, GRIA3, PLK3, ADAM28, PRCC, CTBP2, PCDH15, VEGFC, GCNT2, RPS6KL1, NR4A3, KMT2C, EGF,
CARD10, BIRC6, NEK3, ERCC5, FGFR3, RPS6KA5, RB1, TPM3, DYRK1A, KLK7, STK31, SET, MAP2K1, ZMYM2, HNF1A, TTBK1, TLK1, PDGFRA, CYP1A2, FLI1, TTN, AKAP9, MCM3AP, ERCC4

Gene list: SNU626
cell line derived from central_nervous_system (Cancer Cell Line Encyclopedia)
